microRNA set: macrophage differentiation (GO:0030225)
Species: Homo sapiens
Database: miEAA, GO Annotations indirect mature

microRNAs (462):
hsa-miR-432-5p, hsa-miR-301b-3p, hsa-miR-4688, hsa-miR-1321, hsa-miR-29a-3p, hsa-miR-486-3p, hsa-miR-6769a-5p, hsa-miR-20b-5p, hsa-miR-4306, hsa-miR-8077, hsa-miR-548at-5p, hsa-miR-1293, hsa-miR-374a-5p, hsa-miR-374b-5p, hsa-miR-7106-5p, hsa-miR-205-3p, hsa-miR-363-5p, hsa-miR-21-3p, hsa-miR-6749-3p, hsa-miR-329-3p, hsa-miR-301a-3p, hsa-miR-101-3p, hsa-miR-4768-5p, hsa-miR-3135b, hsa-miR-592,
hsa-miR-543, hsa-miR-6809-5p, hsa-miR-95-5p, hsa-miR-192-5p, hsa-miR-153-5p, hsa-miR-26a-5p, hsa-miR-6743-5p, hsa-miR-378a-3p, hsa-miR-936, hsa-miR-4710, hsa-miR-527, hsa-miR-3916, hsa-miR-23b-3p, hsa-miR-4475, hsa-miR-5197-5p, hsa-miR-6793-5p, hsa-miR-503-3p, hsa-miR-638, hsa-miR-4263, hsa-miR-377-5p, hsa-miR-3928-3p, hsa-miR-129-2-3p, hsa-let-7d-5p, hsa-miR-518a-5p, hsa-miR-4768-3p,
hsa-miR-26b-5p, hsa-miR-30e-5p, hsa-miR-133b, hsa-miR-6861-5p, hsa-miR-140-3p, hsa-miR-623, hsa-miR-890, hsa-miR-181c-5p, hsa-miR-6784-5p, hsa-miR-6808-5p, hsa-miR-4799-5p, hsa-miR-3689d, hsa-miR-124-3p, hsa-miR-1827, hsa-miR-5694, hsa-miR-4649-3p, hsa-miR-597-5p, hsa-miR-5696, hsa-miR-1271-5p, hsa-miR-4644, hsa-miR-34a-5p, hsa-miR-6769b-5p, hsa-miR-4794, hsa-miR-6779-3p, hsa-miR-147a,
hsa-miR-193b-3p, hsa-miR-20a-3p, hsa-miR-6833-3p, hsa-miR-5787, hsa-miR-6765-3p, hsa-miR-4505, hsa-miR-4650-3p, hsa-miR-520e-3p, hsa-miR-20a-5p, hsa-miR-22-3p, hsa-miR-484, hsa-miR-223-3p, hsa-miR-375-3p, hsa-miR-1909-3p, hsa-miR-6744-3p, hsa-miR-148a-5p, hsa-miR-615-3p, hsa-miR-1303, hsa-miR-1-3p, hsa-miR-339-5p, hsa-miR-3646, hsa-miR-5010-3p, hsa-miR-6778-3p, hsa-miR-3128, hsa-miR-4656,
hsa-miR-4451, hsa-let-7i-5p, hsa-miR-670-5p, hsa-miR-372-3p, hsa-miR-3150b-3p, hsa-miR-29c-3p, hsa-miR-7111-3p, hsa-miR-19b-2-5p, hsa-miR-520d-3p, hsa-miR-6511b-3p, hsa-miR-185-5p, hsa-miR-362-5p, hsa-miR-1-5p, hsa-miR-299-3p, hsa-miR-646, hsa-miR-16-1-3p, hsa-miR-4732-5p, hsa-miR-4470, hsa-miR-608, hsa-miR-30a-5p, hsa-miR-331-3p, hsa-miR-4775, hsa-miR-10b-5p, hsa-miR-383-5p, hsa-miR-204-5p,
hsa-miR-3189-3p, hsa-miR-181c-3p, hsa-miR-409-3p, hsa-miR-5100, hsa-miR-1277-5p, hsa-miR-9-5p, hsa-miR-4266, hsa-miR-22-5p, hsa-miR-6875-5p, hsa-miR-205-5p, hsa-miR-132-3p, hsa-miR-6771-5p, hsa-miR-1228-3p, hsa-miR-6875-3p, hsa-miR-3914, hsa-miR-200b-3p, hsa-miR-6856-5p, hsa-miR-4757-5p, hsa-miR-520b-3p, hsa-miR-598-5p, hsa-miR-4454, hsa-miR-4650-5p, hsa-miR-126-3p, hsa-miR-125a-3p, hsa-miR-4695-5p,
hsa-miR-329-5p, hsa-miR-6759-5p, hsa-miR-504-5p, hsa-miR-5000-5p, hsa-miR-6884-5p, hsa-miR-197-3p, hsa-miR-330-5p, hsa-miR-1252-3p, hsa-miR-186-5p, hsa-miR-155-5p, hsa-miR-98-5p, hsa-miR-182-5p, hsa-miR-510-5p, hsa-miR-505-3p, hsa-miR-126-5p, hsa-miR-380-3p, hsa-miR-6079, hsa-miR-122-5p, hsa-let-7b-5p, hsa-miR-500b-5p, hsa-miR-497-5p, hsa-miR-140-5p, hsa-miR-567, hsa-miR-5193, hsa-miR-454-3p,
hsa-miR-7160-5p, hsa-miR-524-5p, hsa-miR-5692a, hsa-miR-519b-3p, hsa-miR-106b-5p, hsa-miR-4645-5p, hsa-miR-4500, hsa-miR-302b-3p, hsa-miR-6745, hsa-miR-216a-5p, hsa-miR-664b-3p, hsa-miR-6127, hsa-miR-4483, hsa-miR-7843-3p, hsa-miR-520c-3p, hsa-miR-199b-5p, hsa-miR-424-5p, hsa-miR-4719, hsa-miR-148b-3p, hsa-miR-6893-5p, hsa-miR-3180-5p, hsa-miR-19b-1-5p, hsa-miR-1253, hsa-miR-17-5p, hsa-miR-4286,
hsa-miR-3929, hsa-miR-1225-3p, hsa-miR-92a-3p, hsa-miR-4755-5p, hsa-miR-30d-5p, hsa-miR-93-3p, hsa-miR-532-3p, hsa-miR-4713-3p, hsa-miR-603, hsa-miR-3148, hsa-miR-449a, hsa-miR-3978, hsa-miR-555, hsa-miR-34b-3p, hsa-miR-429, hsa-miR-664a-5p, hsa-miR-4301, hsa-miR-3123, hsa-miR-655-5p, hsa-miR-6756-5p, hsa-miR-4793-5p, hsa-miR-107, hsa-miR-3655, hsa-miR-221-3p, hsa-miR-6881-3p,
hsa-miR-769-3p, hsa-miR-149-5p, hsa-miR-4279, hsa-miR-7-1-3p, hsa-miR-30c-5p, hsa-miR-365b-5p, hsa-miR-302a-5p, hsa-miR-502-5p, hsa-miR-129-1-3p, hsa-miR-206, hsa-miR-296-5p, hsa-miR-4687-5p, hsa-miR-449b-5p, hsa-miR-297, hsa-miR-1229-5p, hsa-miR-718, hsa-miR-4495, hsa-miR-4784, hsa-miR-4474-5p, hsa-miR-27a-3p, hsa-miR-5192, hsa-miR-155-3p, hsa-miR-101-5p, hsa-miR-125a-5p, hsa-miR-7855-5p,
hsa-miR-133a-3p, hsa-miR-3662, hsa-miR-451a, hsa-miR-624-5p, hsa-miR-4779, hsa-miR-6780a-3p, hsa-miR-4789-5p, hsa-miR-6838-5p, hsa-miR-15a-5p, hsa-miR-1207-5p, hsa-miR-568, hsa-miR-485-5p, hsa-let-7c-5p, hsa-miR-379-3p, hsa-miR-4497, hsa-miR-139-3p, hsa-miR-338-3p, hsa-miR-874-3p, hsa-miR-577, hsa-miR-302a-3p, hsa-miR-520a-3p, hsa-miR-3125, hsa-miR-6735-3p, hsa-miR-665, hsa-miR-767-5p,
hsa-miR-373-3p, hsa-miR-624-3p, hsa-miR-199a-3p, hsa-miR-619-3p, hsa-miR-2392, hsa-miR-150-5p, hsa-miR-379-5p, hsa-miR-15b-5p, hsa-miR-6758-5p, hsa-miR-451b, hsa-miR-215-5p, hsa-miR-4693-3p, hsa-miR-130b-3p, hsa-miR-6722-3p, hsa-miR-579-3p, hsa-miR-580-3p, hsa-miR-362-3p, hsa-miR-4284, hsa-miR-184, hsa-miR-320a-3p, hsa-miR-125b-5p, hsa-miR-6859-5p, hsa-miR-138-5p, hsa-miR-217-5p, hsa-miR-5692b,
hsa-miR-6133, hsa-miR-122b-3p, hsa-miR-365a-5p, hsa-miR-24-3p, hsa-miR-137-3p, hsa-miR-200c-3p, hsa-miR-181b-5p, hsa-miR-1225-5p, hsa-miR-6851-5p, hsa-miR-6770-5p, hsa-miR-411-3p, hsa-miR-376b-3p, hsa-miR-211-5p, hsa-miR-4330, hsa-miR-4478, hsa-miR-520h, hsa-miR-4673, hsa-miR-6129, hsa-miR-5584-3p, hsa-miR-31-5p, hsa-miR-130a-3p, hsa-miR-6845-3p, hsa-miR-133a-5p, hsa-miR-143-3p, hsa-miR-9-3p,
hsa-miR-302c-3p, hsa-miR-6511a-3p, hsa-miR-7150, hsa-miR-6894-5p, hsa-miR-520g-3p, hsa-miR-4736, hsa-miR-19b-3p, hsa-miR-4524b-5p, hsa-miR-6840-3p, hsa-miR-5196-3p, hsa-miR-5688, hsa-miR-410-3p, hsa-miR-1972, hsa-miR-423-3p, hsa-miR-3682-5p, hsa-miR-335-3p, hsa-miR-128-3p, hsa-miR-3163, hsa-miR-4524a-5p, hsa-miR-195-5p, hsa-miR-892b, hsa-miR-6748-5p, hsa-miR-19a-3p, hsa-miR-106a-5p, hsa-miR-374b-3p,
hsa-miR-152-3p, hsa-miR-29b-3p, hsa-miR-4708-3p, hsa-miR-5692c, hsa-miR-199a-5p, hsa-miR-765, hsa-miR-877-5p, hsa-miR-376a-3p, hsa-miR-6870-3p, hsa-miR-491-5p, hsa-miR-4722-5p, hsa-miR-942-3p, hsa-miR-519c-3p, hsa-miR-361-5p, hsa-miR-3924, hsa-miR-7-2-3p, hsa-miR-145-5p, hsa-miR-519a-3p, hsa-miR-141-5p, hsa-miR-34a-3p, hsa-miR-93-5p, hsa-miR-1301-3p, hsa-miR-1250-3p, hsa-miR-6086, hsa-miR-4536-5p,
hsa-miR-4711-3p, hsa-miR-627-3p, hsa-miR-302d-3p, hsa-miR-8485, hsa-miR-4295, hsa-miR-330-3p, hsa-miR-503-5p, hsa-miR-29b-1-5p, hsa-miR-6766-5p, hsa-miR-16-5p, hsa-miR-216b-5p, hsa-miR-335-5p, hsa-miR-3666, hsa-miR-8057, hsa-miR-495-3p, hsa-miR-203a-5p, hsa-miR-6746-5p, hsa-miR-224-5p, hsa-miR-1272, hsa-miR-221-5p, hsa-miR-2113, hsa-miR-6077, hsa-miR-766-5p, hsa-miR-4786-3p, hsa-miR-4763-3p,
hsa-miR-6832-5p, hsa-miR-6873-3p, hsa-let-7f-5p, hsa-miR-4696, hsa-miR-7851-3p, hsa-miR-6124, hsa-miR-6130, hsa-miR-940, hsa-miR-5580-5p, hsa-miR-580-5p, hsa-miR-3922-5p, hsa-miR-3925-5p, hsa-miR-4510, hsa-miR-4709-3p, hsa-miR-3941, hsa-miR-5682, hsa-miR-590-3p, hsa-let-7g-5p, hsa-let-7e-5p, hsa-miR-4704-3p, hsa-miR-134-5p, hsa-miR-21-5p, hsa-miR-660-3p, hsa-miR-4735-5p, hsa-miR-4756-5p,
hsa-miR-346, hsa-miR-5087, hsa-miR-3529-5p, hsa-miR-4739, hsa-miR-708-5p, hsa-miR-302e, hsa-miR-7154-3p, hsa-miR-7-5p, hsa-miR-744-3p, hsa-miR-8073, hsa-miR-6873-5p, hsa-miR-369-3p, hsa-miR-3126-5p, hsa-miR-181a-5p, hsa-miR-30b-5p, hsa-miR-4697-3p, hsa-miR-142-5p, hsa-miR-1288-5p, hsa-miR-19a-5p, hsa-let-7a-5p, hsa-miR-5006-3p, hsa-miR-4670-3p, hsa-miR-6081, hsa-miR-203a-3p, hsa-miR-3156-3p,
hsa-miR-96-5p, hsa-miR-4458, hsa-miR-7847-3p, hsa-miR-6871-3p, hsa-miR-4731-5p, hsa-miR-450b-3p, hsa-miR-576-5p, hsa-miR-6832-3p, hsa-miR-8060, hsa-miR-3674, hsa-miR-1207-3p, hsa-miR-6733-3p
